# negative regulation of dopaminergic neuron differentiation (GO:1904339)

Organism: Homo sapiens
Source: miEAA, GO Annotations indirect mature

microRNAs (68):
- hsa-let-7a-3p
- hsa-let-7b-3p
- hsa-let-7f-1-3p
- hsa-let-7f-2-3p
- hsa-miR-1185-1-3p
- hsa-miR-1185-2-3p
- hsa-miR-1246
- hsa-miR-1277-5p
- hsa-miR-129-1-3p
- hsa-miR-1297
- hsa-miR-155-5p
- hsa-miR-15a-5p
- hsa-miR-15b-5p
- hsa-miR-16-5p
- hsa-miR-182-5p
- hsa-miR-183-5p
- hsa-miR-190a-3p
- hsa-miR-1910-5p
- hsa-miR-195-5p
- hsa-miR-199a-5p
- hsa-miR-203a-3p
- hsa-miR-224-5p
- hsa-miR-26a-1-3p
- hsa-miR-26a-5p
- hsa-miR-26b-5p
- hsa-miR-27a-3p
- hsa-miR-29a-3p
- hsa-miR-29a-5p
- hsa-miR-29b-3p
- hsa-miR-3065-3p
- hsa-miR-33a-3p
- hsa-miR-346
- hsa-miR-3606-3p
- hsa-miR-369-3p
- hsa-miR-374a-5p
- hsa-miR-374b-5p
- hsa-miR-377-3p
- hsa-miR-383-3p
- hsa-miR-409-3p
- hsa-miR-409-5p
- hsa-miR-410-3p
- hsa-miR-425-5p
- hsa-miR-4465
- hsa-miR-4643
- hsa-miR-4789-5p
- hsa-miR-501-5p
- hsa-miR-5011-5p
- hsa-miR-513a-3p
- hsa-miR-513c-3p
- hsa-miR-548c-3p
- hsa-miR-5683
- hsa-miR-5692b
- hsa-miR-5692c
- hsa-miR-5697
- hsa-miR-6083
- hsa-miR-616-5p
- hsa-miR-6787-3p
- hsa-miR-744-5p
- hsa-miR-769-5p
- hsa-miR-8064
- hsa-miR-8485
- hsa-miR-877-3p
- hsa-miR-9-5p
- hsa-miR-92a-3p
- hsa-miR-942-5p
- hsa-miR-96-5p
- hsa-miR-98-3p
- hsa-miR-99b-3p
